microRNA set: positive regulation of mitotic cytokinesis (GO:1903490)
Species: Homo sapiens
Database: miEAA, GO Annotations indirect mature

microRNAs (168):
hsa-let-7a-2-3p, hsa-let-7a-5p, hsa-let-7b-5p, hsa-let-7e-5p, hsa-let-7g-3p, hsa-let-7i-5p, hsa-miR-101-3p, hsa-miR-10a-5p, hsa-miR-122-5p, hsa-miR-1225-3p, hsa-miR-1226-3p, hsa-miR-1229-3p, hsa-miR-1233-3p, hsa-miR-124-3p, hsa-miR-1247-3p, hsa-miR-1248, hsa-miR-1252-3p, hsa-miR-125b-5p, hsa-miR-1301-3p, hsa-miR-1323, hsa-miR-133a-5p, hsa-miR-135a-3p, hsa-miR-135a-5p, hsa-miR-135b-5p, hsa-miR-140-3p,
hsa-miR-142-3p, hsa-miR-148a-3p, hsa-miR-149-5p, hsa-miR-150-5p, hsa-miR-155-5p, hsa-miR-16-5p, hsa-miR-181a-5p, hsa-miR-181b-5p, hsa-miR-181c-5p, hsa-miR-181d-5p, hsa-miR-182-5p, hsa-miR-183-3p, hsa-miR-185-5p, hsa-miR-188-3p, hsa-miR-1911-5p, hsa-miR-195-5p, hsa-miR-203a-3p, hsa-miR-2053, hsa-miR-2113, hsa-miR-214-3p, hsa-miR-216a-5p, hsa-miR-218-5p, hsa-miR-219a-2-3p, hsa-miR-219b-3p, hsa-miR-23b-3p,
hsa-miR-24-1-5p, hsa-miR-24-2-5p, hsa-miR-24-3p, hsa-miR-25-3p, hsa-miR-26a-1-3p, hsa-miR-26a-2-3p, hsa-miR-299-3p, hsa-miR-30c-5p, hsa-miR-3119, hsa-miR-3123, hsa-miR-3127-5p, hsa-miR-3135b, hsa-miR-3148, hsa-miR-32-5p, hsa-miR-335-5p, hsa-miR-34a-5p, hsa-miR-3613-3p, hsa-miR-3622a-3p, hsa-miR-3622b-3p, hsa-miR-3622b-5p, hsa-miR-363-3p, hsa-miR-3652, hsa-miR-3662, hsa-miR-367-3p, hsa-miR-371b-3p,
hsa-miR-3919, hsa-miR-3940-3p, hsa-miR-3943, hsa-miR-423-3p, hsa-miR-425-5p, hsa-miR-4282, hsa-miR-4297, hsa-miR-4306, hsa-miR-4311, hsa-miR-4428, hsa-miR-4430, hsa-miR-4446-3p, hsa-miR-4452, hsa-miR-4467, hsa-miR-4469, hsa-miR-4470, hsa-miR-4490, hsa-miR-4491, hsa-miR-4492, hsa-miR-4498, hsa-miR-4536-5p, hsa-miR-4641, hsa-miR-4644, hsa-miR-4657, hsa-miR-4668-5p,
hsa-miR-4677-3p, hsa-miR-4679, hsa-miR-4691-5p, hsa-miR-4703-3p, hsa-miR-4716-5p, hsa-miR-4721, hsa-miR-4756-3p, hsa-miR-4778-3p, hsa-miR-4778-5p, hsa-miR-4779, hsa-miR-4797-5p, hsa-miR-484, hsa-miR-485-5p, hsa-miR-494-3p, hsa-miR-497-5p, hsa-miR-5001-5p, hsa-miR-5003-5p, hsa-miR-504-3p, hsa-miR-520d-5p, hsa-miR-524-5p, hsa-miR-532-3p, hsa-miR-542-3p, hsa-miR-548aj-5p, hsa-miR-548az-5p, hsa-miR-548f-5p,
hsa-miR-548g-5p, hsa-miR-548n, hsa-miR-548o-3p, hsa-miR-548t-5p, hsa-miR-548u, hsa-miR-548x-5p, hsa-miR-552-3p, hsa-miR-554, hsa-miR-5581-5p, hsa-miR-5584-5p, hsa-miR-5681b, hsa-miR-5683, hsa-miR-6077, hsa-miR-636, hsa-miR-646, hsa-miR-6507-3p, hsa-miR-6511a-3p, hsa-miR-6511b-3p, hsa-miR-6749-3p, hsa-miR-6750-5p, hsa-miR-6765-3p, hsa-miR-6770-3p, hsa-miR-6784-3p, hsa-miR-6792-3p, hsa-miR-6792-5p,
hsa-miR-6822-5p, hsa-miR-6823-5p, hsa-miR-6847-3p, hsa-miR-6862-3p, hsa-miR-6875-3p, hsa-miR-6880-5p, hsa-miR-6884-5p, hsa-miR-6890-3p, hsa-miR-708-5p, hsa-miR-7161-5p, hsa-miR-762, hsa-miR-765, hsa-miR-766-5p, hsa-miR-92a-3p, hsa-miR-92b-3p, hsa-miR-93-5p, hsa-miR-936, hsa-miR-9500
